# fexofenadine

Organism: Homo sapiens
Source: DrugCentral

Targets (4):
- ABCB1 (ATP binding cassette subfamily B member 1): pKm 5.699; transporter
- HRH1 (histamine receptor H1): antagonist; mechanism of action; pKi 8; gpcr
- KCNH2 (potassium voltage-gated channel subfamily H member 2): pIC50 4.67; ion channel
- SLCO1A2 (solute carrier organic anion transporter family member 1A2): pKm 5.699; transporter
